Phenotype: abnormal lung volume
Species: Mus musculus
Database: Mouse Genome Informatics, Mammalian Phenotype annotations of single-gene genotypes
Description: anomaly in the amount of air that the lungs contain at various points of the respiratory cycle
Identifier: MP:0001942
Synonyms: abnormal lung volume measurements
Parent terms: is a abnormal respiration
Child terms with annotated genes: abnormal total lung capacity (10); abnormal functional residual capacity (1); abnormal vital capacity (5); abnormal inspiratory capacity (15); abnormal tidal volume (20); abnormal whole-body plethysmography (1)

Genes whose perturbation gives this phenotype (15):
- Serpina1: Serpina1<em#Chmu>/Serpina1<em#Chmu> PMID:29453277
- Rab38 (RAB38, member RAS oncogene family): Rab38<cht>/Rab38<cht> PMID:18832574
- Derl2 (Der1-like domain family, member 2): Derl2<tm1.2Hpl>/Derl2<tm1.2Hpl> PMID:21220515
- Runx2 (runt related transcription factor 2): Runx2<tm1Mjo>/Runx2<tm1Mjo> PMID:9182764
- Pald1 (phosphatase domain containing, paladin 1): Pald1<tm1Vlcg>/Pald1<tm1Vlcg> PMID:29133847
- Sftpd (surfactant associated protein D): Sftpd<tm1Jhf>/Sftpd<tm1Jhf> PMID:10801980
- Phox2b (paired-like homeobox 2b): Phox2b<tm2Jbr>/Phox2b<+> PMID:18198276
- Fstl1 (follistatin-like 1): Fstl1<tm1Ajn>/Fstl1<tm1Ajn> PMID:31834999
- Scn4a (sodium channel, voltage-gated, type IV, alpha): Scn4a<m1Aaa>/Scn4a<m1Aaa> PMID:25348630; Scn4a<m1Aaa>/Scn4a<tm1.1Ljh> PMID:25348630
- Adamts18 (ADAM metallopeptidase with thrombospondin type 1 motif 18): Adamts18<tm1(KOMP)Vlcg>/Adamts18<tm1(KOMP)Vlcg> PMID:31242448
- Hif1an (hypoxia-inducible factor 1, alpha subunit inhibitor): Hif1an<tm1.2Rsjo>/Hif1an<tm1.2Rsjo> PMID:20399150
- Selenon (selenoprotein N): Selenon<tm1Begg>/Selenon<tm1Begg> PMID:23325319
- Bloc1s6 (biogenesis of lysosomal organelles complex-1, subunit 6, pallidin): Bloc1s6<pa>/Bloc1s6<pa> PMID:8441253
- Col2a1 (collagen, type II, alpha 1): Col2a1<Dmm>/Col2a1<Dmm> PMID:8192242
- Apoe (apolipoprotein E): Apoe<tm1Unc>/Apoe<tm1Unc> PMID:18344414

Further genes annotated to more specific terms (42):
Klhl6, Zscan10, Btbd7, Gpank1, Drd2, Cdh26, Ache, Hopx, Lepr, Hmgn5, Pnck, Unc119b, Fbn1, Hmox2, Zim1, Fnip1, Chfr, Clock, Eya3, Pitx3, Ednra, Cftr, Cpeb2, Edn2, Prdm8,
Egln1, Nipal3, Hycc1, Atp7a, Chrnb2, Sftpb, Phox2a, Itgb6, Nos1, Cisd2, Adamts7, Ighmbp2, Ap4e1, Hormad2, Mfap4, Kl, Fut8
